PIDD1 (Homo sapiens): relations recorded in curated interaction databases

PIDD1 interacts with AFP (IntAct/BioGRID) [PMID 21988832]; AIFM1 (BioGRID) [PMID 21415862]; ANP32B (BioGRID) [PMID 21415862]; ATM (BioGRID) [PMID 22854598]; CASP2 (IntAct/BioGRID) [PMID 15073321, 16360037, 16652156, 21415862, 22854598]; CCDC85B (IntAct/BioGRID) [PMID 16189514]; CRADD (BIND/IntAct/BioGRID) [PMID 15073321, 16360037, 16652156, 17159900, 21415862, 22854598 and 2 more]; CRYAB (BioGRID) [PMID 23049853]; DDB1 (BioGRID) [PMID 21415862]; EFEMP2 (IntAct/BioGRID) [PMID 16189514]; ERCC2 (BioGRID) [PMID 21415862]; ERCC5 (BioGRID) [PMID 21415862]; FADD (BioGRID) [PMID 10825539, 16360037]; FANCI (BioGRID) [PMID 21415862]; H1-1 (IntAct/BioGRID) [PMID 30021884]; H3-4 (IntAct/BioGRID) [PMID 30021884]; HAX1 (BioGRID) [PMID 21415862]; HSD17B14 (IntAct/BioGRID) [PMID 32296183]; IKBKG (BioGRID) [PMID 16360037]; KEAP1 (IntAct/BioGRID) [PMID 21988832, 31455821]; KHDC4 (IntAct/BioGRID) [PMID 32296183]; MADD (BioGRID) [PMID 10825539]; MAFG (IntAct/BioGRID) [PMID 21988832]; MCM7 (BioGRID) [PMID 21415862]; MDFI (IntAct/BioGRID) [PMID 16189514, 19060904].
PIDD1 interacts with MTNR1B (IntAct/BioGRID) [PMID 26514267]; NCL (BioGRID) [PMID 16982033]; NUP93 (BioGRID) [PMID 21415862]; PCNA (BioGRID) [PMID 21415862]; POGZ (IntAct/BioGRID) [PMID 32296183]; POLD1 (BioGRID) [PMID 21415862]; POLR2B (BioGRID) [PMID 21415862]; PPP6C (BioGRID) [PMID 21415862]; PRDX1 (BioGRID) [PMID 21415862]; PRKDC (BioGRID) [PMID 21415862, 29309644]; PTGES3 (BioGRID) [PMID 33961781]; RFC4 (BioGRID) [PMID 21415862]; RFC5 (BioGRID) [PMID 21415862]; RIPK1 (IntAct/BioGRID) [PMID 16360037, 17159900, 22854598]; RNF123 (BioGRID) [PMID 29676528]; RPAP3 (BioGRID) [PMID 21415862]; SENP3 (BioGRID) [PMID 21415862]; SOX8 (IntAct/BioGRID) [PMID 21988832]; TEAD3 (IntAct/BioGRID) [PMID 21988832]; TELO2 (BioGRID) [PMID 21415862]; TRIM32 (BioGRID) [PMID 21415862].
PIDD1 is in a complex with CASP2 (IntAct/CORUM) [PMID 14681455, 15073321, 17289572, 20158568]; CRADD (IntAct/CORUM) [PMID 14681455, 15073321, 17289572, 20158568].